Set: mtrr
Species: Homo sapiens
Database: Harmonizome dataset GeneRIF Biological Term Annotations
Description: 5-methyltetrahydrofolate-homocysteine methyltransferase reductase. Methionine is an essential amino acid required for protein synthesis and one-carbon metabolism. Its synthesis is catalyzed by the enzyme methionine synthase. Methionine synthase eventually becomes inactive due to the oxidation of its cob(I)alamin cofactor. The protein encoded by this gene regenerates a functional methionine synthase via reductive methylation. It is a member of the ferredoxin-NADP(+) reductase (FNR) family of electron transferases. Patients of the cbl-E complementation group of disorders of folate/cobalamin metabolism are defective in reductive activation of methionine synthase. Alternative splicing of this gene results in multiple transcript variants encoding distinct isoforms. [provided by RefSeq, Jul 2008] (NCBI Entrez Gene Database, 4552)
Set type: biological term
Association: gene-biological term associations from literature-supported statements describing functions of genes
Measurement: association by literature curation

Genes (20):
BHMT, BNIP3, CBS, CDKN2A, DNMT3A, GSTM1, GSTT1, IGF2, IL10, MTHFD1, MTHFR, MTR, MTRR, NAT2, NOC3L, PSCA, SHMT1, SLC19A2, SRSF1, TYMS
